PDXP
Homo sapiens, miEAA, NPInter mature

microRNAs (37):
hsa-miR-1225-3p, hsa-miR-1253, hsa-miR-1266-5p, hsa-miR-1269a, hsa-miR-133a-3p, hsa-miR-133b, hsa-miR-146b-3p, hsa-miR-1912-3p, hsa-miR-218-1-3p, hsa-miR-25-3p, hsa-miR-26b-3p, hsa-miR-296-3p, hsa-miR-3155a, hsa-miR-3175, hsa-miR-3184-5p, hsa-miR-324-3p, hsa-miR-331-3p, hsa-miR-362-3p, hsa-miR-378a-3p, hsa-miR-378b, hsa-miR-378c, hsa-miR-380-3p, hsa-miR-422a, hsa-miR-423-3p, hsa-miR-4252,
hsa-miR-4273, hsa-miR-4281, hsa-miR-486-3p, hsa-miR-490-3p, hsa-miR-492, hsa-miR-510-5p, hsa-miR-517-5p, hsa-miR-563, hsa-miR-591, hsa-miR-619-3p, hsa-miR-711, hsa-miR-760
